Set: PAX5 (part 1 of 4)
Species: Homo sapiens
Database: Harmonizome dataset ENCODE Transcription Factor Targets
Description: paired box 5. This gene encodes a member of the paired box (PAX) family of transcription factors. The central feature of this gene family is a novel, highly conserved DNA-binding motif, known as the paired box. Paired box transcription factors are important regulators in early development, and alterations in the expression of their genes are thought to contribute to neoplastic transformation. This gene encodes the B-cell lineage specific activator protein that is expressed at early, but not late stages of B-cell differentiation. Its expression has also been detected in developing CNS and testis and so the encoded protein may also play a role in neural development and spermatogenesis. This gene is located at 9p13, which is involved in t(9;14)(p13;q32) translocations recurring in small lymphocytic lymphomas of the plasmacytoid subtype, and in derived large-cell lymphomas. This translocation brings the potent E-mu enhancer of the IgH gene into close proximity of the PAX5 promoter, suggesting that the deregulation of transcription of this gene contributes to the pathogenesis of these lymphomas. Alternative splicing results in multiple transcript variants encoding different isoforms. [provided by RefSeq, Jul 2013] (NCBI Entrez Gene Database, 5079)
Link: http://www.ncbi.nlm.nih.gov/gene/5079
Set type: transcription factor
Association: target gene-transcription factor associations by binding of transcription factor near transcription start site of gene
Measurement: transcription factor DNA-binding by ChIP-seq

Genes (10891):
DPM2, SLC15A4, ATP6V0A2, C12orf57, ATP6V1C1, AEBP2, LOC653160, EPS15, DIDO1, MIR3689A, RC3H2, PGGT1B, CADPS2, ATP2A2, LMAN2, BTBD2, EML4, ALG1, TAMM41, LOC256880, ACTR3B, TCHP, MSANTD3, RBM17, ASTL,
FAM161A, NOTUM, APTX, PSG2, ATN1, TAF13, PYGL, MKRN2, ANKLE1, TMEM87A, APLN, MIR4781, DOLK, LOC100289561, POU4F1, SEC22B, H2AC8, MIR1324, CDK5RAP2, CLASP1, LRRC20, ILDR2, SNX20, TASOR2, CLTA,
OXNAD1, FGF18, SNHG10, THAP6, COIL, GNPDA2, MIXL1, MIR425, TBC1D20, THOC2, STEAP3, ERP44, CCZ1, PCGF1, TMEM135, RAB11FIP5, AQP3, BCR, OSBPL11, CDCA2, L3MBTL1, MSN, EYA4, POM121L10P, DMXL1,
MPST, IRS2, LRP2, SDR39U1, CRY2, CMSS1, MLNR, BRAF, FECH, PCGF5, IL4R, BRMS1L, PAQR8, ILRUN, EFCAB6, RPL4, DPY19L2, ASPSCR1, JPT2, HTR7, HDDC2, LINC00467, CEBPD, KDM8, SRD5A1,
KIFC2, AP1S3, TMEM37, SSR2, H4C4, DHRS4, CMTM3, EIF5B, TMEM64, LOC100288842, TMEM70, SNORA17B, STX16, NANS, MIR92A1, SKI, SEMA4F, SNX29, CD2BP2, CNOT8, CCDC24, CHD1, LINC00244, RASGRF1, PHF14,
SNRNP35, CARINH, ANKS3, GTPBP10, RPGR, OPTN, DECR1, MNMIP1, ARK2N, TJAP1, PCDHAC1, PHF10, SRPRA, SAR1B, RAB3B, CCDC92, NRBF2, LRRC28, ALDH9A1, SMAP2, MIR718, RPL17, H3C11, NDUFAB1, NELFA,
BTRC, BEST4, IDI1, SSH1, NUP93, CREB3, RPS15, FBXL17, CLDN23, EID1, CSNK2A2, LOC202181, SMIM3, TBP, BCL3, PIAS2, SERF2-C15ORF63, ARRB1, GOLM1, SEPTIN5, NIPSNAP3A, NOTCH2NLA, TAPBPL, PPA2, RBFOX2,
SCCPDH, KLHL36, C9orf85, RETSAT, FBXL8, BCL6, MIR3180-2, OBI1, ARG2, CIPC, SART3, MIR567, ING1, SBDSP1, ACKR3, COMT, TCP10L3, NSUN5P1, ECHS1, ERCC6, QPRT, INTS12, RPLP0, NR1D1, GOLGA6A,
RABGEF1, LRRC8D, SLC35G6, FGFRL1, ELFN2, PKDCC, CEP57, HUWE1, PCSK7, METTL9, MIR3610, NUP107, C2CD4C, IGF2R, LOC100289230, ELOA3BP, SEC23B, MTCH1, SYN1, MIR3687-1, THEM4, LEPROT, ANKMY1, DUSP3, DOK2,
SCAND1, LOC613037, ICAM1, CCND3, AGPS, POU5F1B, DNAJC5, NDUFB3, FBXL6, RAB12, IFT38, GLUL, HIF1A-AS2, ALKBH3, APMAP, THG1L, NAE1, SNTB2, ALKBH4, NCOA2, EXD2, PRKAB1, NEK4, B3GNT4, RPL6,
CD38, HNRNPA1L2, PITHD1, MIR27B, HAS3, PXT1, ITSN1, MEIG1, CCR8, SIX5, PLXND1, DNAAF5, OCLN, NUP155, MIR4638, BTBD1, ITGB2, MTAP, ARHGEF18, CENPB, ALAS1, NDUFAF4, CCNK, TMED3, PIK3R1,
HYMAI, RBM42, EIF5A, TALDO1, LOC100506469, CCT3, TSLIG3A, RNF126, RBM26-AS1, METRNL, COL19A1, ALDH5A1, RNF121, NFIC, GGNBP2, PIGN, GPR157, PSG9, CIBAR1-DT, TBC1D22B, ADGRG5, CHERP, NFKBIZ, KCNH4, E2F7,
IL2RB, GCSAM, DGAT2, SNHG1, PRKAA1, MMP16, GPER1, NBPF14, GPN3, CD82, CBX2, ANKFY1, ENSA, CTNS, HERC2P3, TMLHE, MIR3180-5, ITGAD, PAK2, GUSBP3, TCAIM, MIR3689C, RNF122, NAA50, CAPZB,
FBXO5, RPP38-DT, ACY3, RUSF1, NCOR1, CHCT1, CUX1, LIMK1, RPF1, SAFB2, TMED4, TMEM256, ITPR3, DEGS1, KLC1, PTPRM, SGPP1, CDH17, LOC100289361, FEM1B, HDDC3, AJUBA, KCNAB2, ATP6V1D, MLXIP,
RAB5B, SETBP1, TENT5A, LDB1, MRPL48, FASTK, FAM76B, IVD, OSTF1, PIEZO1, MBOAT2, PUS7L, ATXN1L, IPPK, H4C3, DUX4L6, GANC, PODNL1, BORCS8, POLR2B, PARP15, SNHG12, DCP1A, KIF2C, RPL34,
OR4F16, CCNG2, SACK1E, COL9A2, FAM114A2, NSUN6, ILDR1, NECTIN2, BCL11B, MIR3975, ANKRD10, CCDC71L, STAU2, SMAD3, MRPS26, CPLANE1, LRCH3, RFX3, MYOF, GRIN1, CTDSPL2, NHLRC2, BMAL2, LOC100287036, ATXN7L3B,
GTPBP2, HSPB9, ODAD1, SYCE3, ADISSP, CPD, NUBPL, MSMO1, FKBP5, INTS8, NXPE3, RANBP10, MIR3154, BAZ1B, PRDX6, FAM216A, CLPTM1L, TADA2B, DNMT1, CLINT1, SUMO2, DND1, DNTTIP2, CHEK1, TCF3,
MRPS27, MED19, ATAD5, SNORD58B, NQO2, FGFR3, PREP, OR2L13, IQCE, PRAMEF4, NAA35, FAM53B, HSF4, FANCC, CCDC191, TMEM131, RNU6ATAC, LOC100507557, CALR, FAM86C2P, MAP7D1, SCD, NCSTN, ANKDD1A, CENPL,
RNF207, DDX19A, ENKUR, MBD3, TFB2M, PAX5, MTIF3, ACAP3, FERRY3, SNX22, CDCA7, AKAP13, CCDC74A, DYNLL2, LOC283335, B9D2, PLEKHM3, DTX4, PRR18, MBP, NDEL1, NIPSNAP2, ADAM10, GTF3C6, CAMKK1,
SNCAIP, CEACAM21, MAPRE1, SEPSECS, MIR4530, HNRNPDL, GPAM, RIF1, ANKRD50, EZH1, LIMK2, ARHGAP19, GLB1, KRABD2, FBXO46, EXO5, TM4SF5, LOC388692, NAP1L1, POFUT3, BAZ1A, INSRR, INTS7, TMEM186, C6orf120,
MIR3655, CIC, PEX39, TMEM220, NPTN, SNAR-A12, ITGB7, RPL15, PRR16, KPNA2, ARMH3, PDE5A, MTERF4, SNAPC4, MYO1E, LOC100499489, RASAL2, RWDD2A, FAM89A, IFITM3, SOX12, RSF1, ZNG1A, SNORA3A, EXOC8,
NLRC3, KGD4, EPHX2, SLC16A5, ST8SIA1, MIR4492, SNAR-C3, SPRY4, SYF2, FGF8, ALG10, RASA3, SUSD3, GTF2A2, FIRRM, C11orf58, FRAS1, CYSRT1, CNEP1R1, MORN2, SRRM3, IFT20, MARK1, SPAG6, LYPD6B,
MTMR9LP, NEUROG3, BABAM2, IKZF3, LRP6, ATP5MG, CYRIB, RAD51AP1, COASY, LINC01963, LOC441242, SNHG32, CDKL5, SH3TC1, TFAP2C, RPS20, DOCK8, DNAJA2, CWC25, SMARCD2, MIEF2, ERC1, COX19, OSBPL2, AK4,
PRCP, RRAGD, TKT, PXN, DPY19L2P4, H3-3A, APLP1, SPDYE7P, ANKRD13C, MRPS2, CTBP1-DT, PRELID1, EIF4EBP3, MIR320A, RHEBL1, CLN3, NDUFA5, IER3, TM9SF3, CD86, G2E3, RAB32, INPP5F, C11orf65, PITPNM1,
PRDX1, H2BC17, DRG1, NHP2, IVNS1ABP, ECI1, MTFR2, ARID4B, EXOC3-AS1, GTF2H2B, COCH, FKBPL, PHB2, SPATA24, HYAL3, RGS19, CARD11, FAM199X, ASCC3, NFATC2IP, DANCR, JMJD7-PLA2G4B, ACSF3, SLC39A13, KAT2A,
LPAR5, SUGP1, ERAP1, ARPC2, RAF1, RAB33A, ATG2A, CDNF, TMEM132A, DHX29, CSNK1D, FPGT-TNNI3K, ASAP1, GCFC2, AHI1-DT, KISS1R, H3P6, MOB3B, PICK1, PDE8A, NDUFS6, CPSF3, ARHGEF25, ANKRD18A, ATF7IP,
NGFR, RIPOR3, ETV4, LOC100507600, DNAJC27-AS1, UTP25, MRPL55, AGPAT1, BAIAP2L1, FAM229B, TMEM235, GMPR2, BABAM1, NOC3L, CLSTN1, IL12A, MRPL9, MIR1914, KCNC3, MIR3179-3, EPHB6, PLEKHB2, NDUFAF6, KATNAL1, FBXO22,
B4GALT6, HEATR1, FKBP3, MRPL10, NSMAF, ABHD5, IQCC, SMCO2, CIITA, KLRG2, PLSCR4, MIR941-1, PAQR9, PLA2G4C, EPSTI1, CYB5B, SNORD76, RAB31, BCKDHB, CHD2, FNDC1, HSPE1-MOB4, ADGRE5, PDCD5, ENTPD3-AS1,
CHMP6, CFAP206, LRRC45, PKD2L2, RNF34, RRP8, JDP2, HOTAIRM1, HLTF, DCP1B, KIR3DL2, SPTSSA, COPS4, THOP1, MFSD6, SPAG8, FARSA, WASHC4, PNPLA1, PSMF1, BTBD19, GLDC, PEX6, PPP1R15A, TMOD1,
PHF24, CHMP1A, CDKN3, OAF, PLA2G6, STX12, COPZ2, CEP70, SPTLC2, MYH10, LOC100134368, PWWP2A, FBXO42, EIF3L, TAF1C, H1-3, HINT3, CAT, CEP78, NOP14, CEP43, ANAPC11, TMA16, PEX2, ANKRD40,
B3GNT1, MTHFD2L, GAB1, BCL2L12, SLC35F5, SEC24C, PPP6R3, DDX24, PMS2P1, DTX1, TMF1, STAM2, CASP2, ODF2L, KCNH1, GLCE, CYB5R3, ST3GAL5, SLC61A1, ORMDL3, COPS2, ITGB8, HSD17B11, PHF21A, CNTROB,
GALNT11, RAB5C, HCG11, POLR3D, CDK11B, CDK9, RAP2C, FAM149B1, PRKCZ, FASTKD1, NEURL2, THOC1, RASSF8, PRORSD1P, HEBP1, SEZ6, MOGS, SLC37A4, BBS1, LTN1, PPP4R1, MIR4752, LOC283731, MIRLET7I, RPS13,
SIGLEC10, DDHD1, LDLRAP1, CGGBP1, G6PC3, MESTIT1, CEPT1, CLTC, BOLA3, ST6GALNAC4, FAAP100, COA1, MIR4470, OTUB2, CPSF4, PPIL4, TMEM200B, FAM78B, C11orf68, MX1, HOXB5, CENPV, SNAR-A9, SURF1, RASGRP2,
ANKRD13C-DT, SLX4IP, KCTD12, HOXA1, PSMB5, ARL5B, EIF4A1, HMSD, LIMS3, PPIB, MRPL23, IGSF3, ARFIP2, RNU4ATAC, CEP76, DEFB124, PITX3, ATAD3B, BMAL1, MIR4461, C11ORF48, IRAG2, NOL10, IL10RA, SORCS3,
DAZAP2, C17orf75, E2F1, MED26, PTRH2, SRSF1, DMTF1, PSMC3IP, JUND, ATP5MF-PTCD1, RNF32, SLC67A1, CCDC175, FHOD3, CXCR4, DDR2, BORA, TLR10, NCR3LG1, BMS1, MIR4442, SPATS2, ATP8B2, CDC73, CLCN5,
RBM25, DNLZ, ATMIN, DUSP7, PPP2R1A, ITGA2, RHBDF2, RASSF7, PHF19, EID2B, PITPNB, MOCS2, ST3GAL1, CSNK1G3, MIR1539, FOXC1, DNAJC25, RBM39, LOC100132891, PRAME, PTPN6, SNORD16, DNTTIP1, CPED1, TBCA,
PRKAB2, PARP2, NAGK, MEPCE, NAP1L4, ARF3, LOC100288911, MRNIP, EDN1, LGALS14, KIN, ANKRD36, RFX7, MIR92B, PROSER3, NAA10, ARL5C, THAP8, COMMD10, POMK, RPL17-C18orf32, PRPF4, MIR614, SCYL3, RALGPS2,
PPFIBP1, KLHDC8A, BRPF3, CRYZL1, MIR4526, ISOC2, DPP8, SAMD10, THAP12, RPL23A, ABLIM2, HAR1B, DGKQ, DLG1, AHDC1, LOC100287042, PLA2G4B, AUNIP, P2RX6, IL17RA, TBCD, ANKRD19P, ATP11B, SLC29A1, MIR4690,
SMU1, CENPW, LFNG, PTPN11, DDX27, MIR429, MRPL41, ANXA2R, TMEM121, NDUFB6, TCEANC, H4C6, SUZ12, HMGN3, ATF6, GLTP, SGO2, PEDS1-UBE2V1, PRRC1, SNX11, INTS13, FIP1L1, DUSP5, B2M, RTRAF,
LOC220729, MATCAP1, STK10, MAP3K1, CCDC93, SPG7, HHEX, KLF11, RBMS3, RTTN, NEMF, HES3, CLCN7, PXMP4, PPP4R4, EMC10, CDC42BPB, EMB, B3GNT9, TMEM191A, JMJD8, KIDINS220, PSG5, GNGT2, SMARCA4,
DERA, DAPK3, SHPK, KCNQ5, RNF169, MAFF, BOLA2B, PPP1R3F, CBX1, LOC100506804, EIF3D, LOC100130987, PANX1, ANKRD20A8P, EHD3, RPL13, APC, KLHDC4, ARL17A, FAM66B, COQ8A, P2RY11, ATPAF1, CACNA1F, PER3,
ARF5, EPM2AIP1, SLC8A3, HS3ST5, MAP3K14, VCF2, AXDND1, PUS7, NRSN2, FNBP4, HMGB3, EGR3, NMUR1, CTAG1B, CCNC, HIVEP3, KLHDC8B, PLD2, GOPC, PABPN1, DRAM2, FDXR, NCF1B, RPS6KA3, ARHGAP21,
CES2, NKAP, SLC2A6, PHF20, MBOAT1, UQCC6, RAE1, FDFT1, KCNS3, LOC100129083, FCHSD2, RAB9A, KLC4, COMMD3, TM9SF2, GPSM2, CORO7-PAM16, ATP1A1, CUL1, RBPJ, GADD45G, CCSER1, GRHPR, TAOK2, MIR4434,
TMEM65, LINC00339, SELENOW, MKRN1, CRYL1, SOCS5, LRPPRC, INSM1, IL6ST, KCNK13, TMEM62, FANCG, ADIPOR2, SGCB, MEI1, RNF2, CIB2, CIAO2B, METTL18, ENO3, CATSPERD, PRSS12, PHOSPHO2, SRR, PSMD13,
PUS10, LPAR1, SLC27A1, PPM1F, FAM66A, GGA3, RRAGC, ACTN3, KAT7, ABCD4, CCDC102B, LSM11, SENP6, FIBP, NXT1, NCF4, STAMBPL1, KANSL3, ARHGAP33, FAF1, EIF3I, LOC100505658, CACTIN, CRIP3, TEDC1,
HABP4, HAGH, ALG6, CBX6, TEDC2, ANTXR2, SOCS2, HPSE2, BUB1, KCTD5, CD59, MICOS13, NOC4L, PC, MTRNR2L3, ARHGAP31, TBC1D2B, KHDRBS1, LRCH4, CPSF6, SNX4, LOC63930, POLM, FEN1, MIR4678,
CHTF8, SIGLEC5, NPBWR2, NRROS, COPE, LOC728743, SNORD139, MRPL45P2, MIR636, SNORD18A, BBS12, FICD, SAMD4B, TM2D3, MIR3202-1, CTNNA1, PBRM1, HADHA, PRMT7, ANKRD13D, ATP6V1H, TIGD5, ARL15, RPN1, BTAF1,
NDUFC2-KCTD14, LINC03033, PLAU, AAGAB, STX17, QTMAN, MINDY2, GUSBP11, AP1G2, FLNA, DNAJB12, TIMM17B, H2BP1, H2BC9, GLO1, ANKRA2, FBXL13, LGR4, MLEC, MYPOP, OR5T1, FARP2, DCLRE1C, FBXO36, EXOC5,
CWC15, ATXN7L3, HTATSF1, STX18, SELENOF, SKA2, PIP4P1, ARHGDIA, C18orf54, TFR2, KRT9, ING4, HNRNPA0, PRSS27, SLC38A2, RNF31, FLT3, RHBDL1, KPTN, PEX7, PRPF38B, FNTA, HCRT, TMPO, AMMECR1L,
ITCH, L1CAM, TMEM234, RABGGTB, FAM3A, IKZF5, PSMA2, MATN3, NFXL1, EFNA4, TMEM126A, SVBP, SOWAHB, CFL1P1, LOC100133091, R3HDM1, TEC, PLXNC1, STOML2, DEPDC4, MARK2, NUCLEOLIN, COPS7B, CLASRP, KRIT1,
SLC45A3, RBM15, CHURC1-FNTB, NUP50, SUV39H2, DEPDC1B, ATP6V1F, OTUD5, GADD45A, DCPH1, FBXL15, FANCD2, H2AC18, ALG5, MED15, PTGER4, SLC25A17, APOBEC3D, HOXC10, WDR97, NFKBIL1, PPM1G, GNG3, CLN8, B3GAT2,
CD68, CBFB, PGM1, MAD2L1, OR2A7, CRADD, NKTR, DDX60, INSC, RBAK, ARL1, TARS1, MITF, DNAL4, BRIP1, GPI, NT5E, CBR1, SUCLG2, CR1, IQSEC1, GANAB, RPS16, LUC7L3, HYOU1,
TMBIM6, BDH1, QSER1, FAXC, TEN1, CANX, RAB6A, RHOBTB3, FAM138A, GTSE1, PRR20C, FAM138E, PMEPA1, BOD1L1, DENND4B, COPRS, PSMB3, CCNE1, GGT5, TANGO2, PRODH2, LOC100499194, ARGLU1, LUZP6, CTSS,
CCDC107, SNAR-B1, GNG2, FOXN3, SEC22C, IFT122, FGF7P3, PRORP, SBK1, LRGUK, PPIL3, ARHGAP17, COPG2, PEX10, STK40, POGLUT1, ARMC8, SNORD37, SNORD35B, OTOP2, CDC20B, FABP5P3, BBIP1, MICAL2, ATAD2,
PRMT2, ISCA1, SNORA14B, HACD4, ARL10, PDHB, GDF15, SLAIN1, GPHN, MIR4777, ITGB3, PCIF1, SMIM29, CNPY2, LDHA, GALNT6, SLC12A6, CD302, EDEM3, FUBP3, CLDN12, GPR6, RNF157, PNPLA8, DDB2,
MYBPC2, KIAA0319, RAD50, NPM3, FLII, POU2F2, MRPL33, MSL2, PIH1D1, HES7, PRPF8, RPL32, LOC728323, CXXC5, DNPEP, HTT, HASPIN, LSM10, ODAD3, LMNB1, COL8A2, PABIR1, RMP64, NUTF2, MTHFSD,
DRC12, G3BP1, TENT4A, ELAC1, C7orf25, TMEM134, DDX39A, POLR2J2, PMS2P3, PCYOX1L, GPR137B, BYSL, OSBPL6, MAGT1, SPRING1, CUL4A, MBD6, SNW1, FNDC3B, DLEU2, SSBP4, POMT1, NDUFB8, MCM3AP, FUCA1,
HCN3, ESD, CCDC47, SEC11C, EOMES, DORIP1, MIR29A, RPL36AL, RPL37, CISH, MIR3912, BSN, FBL, BSCL2, FAM53A, SPMIP4, GOLGA8IP, COA6, GMPS, CHCHD2, CPNE2, SYT5, HEXIM2, SERF1B, SNAR-C4,
GCLM, CPNE9, TECPR1, GALNT14, CERS6, MED1, HP1BP3, FANCM, MRI1, GUSBP4, NUP62, NUFIP2, NABP1, CTDP1, AP2B1, SSNA1, RNF141, MTHFS, STX5, STARD4, CC2D1B, MRTFA, VCF1, IL4, CETN3,
BCAS4, NOP53, PARP12, LRP5, HSPE1, PRCD, RMRP, NTAN1, RING1, HSPBAP1, SENP3-EIF4A1, EIF2A, MTRF1L, BCL2L13, MDM4, LYRM7, MRPS15, STX11, HSPA4L, TMEM9, ATRN, PCYOX1, ARID2, TMEM72-AS1, KLHL27,
RNFT1, MLYCD, KIR3DL1, SNHG28, TBC1D8, CFLAR, LMLN, ARFGEF1, IQUB, EFCAB10, PNPLA2, PPM1B, GOLT1A, RPL18, ERF, SCARB2, MYL6, COG4, CALCOCO2, PLK4, CCDC51, MIEF1, SIDT1, CASTOR3P, MIR3184,
OGFR, SLC30A6, SUZ12P1, MIR3150A, PPIEL, POGLUT3, LINC01816, LOXL3, MYO10, MIR3939, TBCB, LOC442132, SNAR-A1, TMEM50B, FBXO31, SMIM5, MTHFD1, MIR3180-3, ADCY6, RASSF2, PPP6R1, STX10, SEC14L1, FAHD1, MAP4K3,
CES1, FEZ2, ELP6, FNDC8, ABHD14A-ACY1, PCBP2, GTF2H5, NDUFA7, RPS12, MICOS10, MAN2B2, MIR3689D2, TAF6L, LOC100507250, MIR4750, PPP1R13L, CCDC106, ATL3, SEL1L, ACOT4, DDX56, CSNK1G1, MDFIC, LRRC8A, RASGEF1C,
CSNK2A1, GUSBP2, FASTKD2, EIF2B3, CALM3, JAK1, PANK2, ASPNAT, DNAJC10, SSTR2, DXO, SLC25A3, SMAGP, GTPBP1, PTGER1, MIEN1, LCK, NOP9, SCARNA13, LOC100505549, FAM138F, DNAJC22, NPPB, PPP1CA, MOK,
MLST8, G0S2, GCA, MIR611, TCF24, PSMA1, KAT6B, ENDOG, C1QBP, NDUFV1, C2CD5, METTL23, COX15, KCNC1, PABPC1, ACVR1, CAMTA2, PPM1L, LOC100093631, SNORD1C, CYS1, ANO8, SCYL2, TAF4, ELAVL3,
SIT1, KLF9, ANKRD9, ARIH2, NUBP1, MACC1, ANGPTL2, KRCC1, RIOX1, GINS2, NAA15, MRPL3, PRKAG2, CACUL1, SLC11A2, OR2A4, GPAT3, CNOT3, H3C7, TMEM145, SNORD28, DDX11L2, PPME1, CHSY1, CHPT1,
GNA11, RNF166, SNHG7, CDK6, ERI1, P2RY8, HECTD3, KYAT3, PPARGC1B, DHX8, NCAPD2, BAP1, CYREN, HSPBP1, SNORA60, RERG, LINC00240, RPS19BP1, RPL9, C1orf74, THAP7, ATP2C1, LOC389765, REPIN1, GOLGA3,
CIP2A, GNG4, DUSP8, FKBP8, SLC71A1, OXR1, TMEM221, CD5, LRRC40, NAIF1, AFMID, PPP3R1, NRXN2, RAPGEF3, PFN4, RFWD3, ADH5, DHX30, LOC286190, BUD13, MIR3150B, ABHD12B, RBM38, RBM15B, PTPN9,
PPWD1, SUPV3L1, KLRC4, PFN3, PBX3, OMA1, MIR1260B, IMMT, HDIP1, EP300, LOC100507577, PPP1R12A, LPCAT1, DDX11L10, NAXE, MIR24-2, SCP2, CDC42EP4, PEBP1, TGFB1, RAPGEFL1, PUM1, ASAP2, OR7E14P, COPS6,
CYTOR, COG1, EIF3C, RIC8A, FBXW5, IL1R2, OTUB1, NFE2L3, GUSB, ITFG2, LIMD2, JAKMIP1, DIPK1A, RHNO1, KIF20B, MIR663A, MIR1973, MUTYH, ETV3, MIR766, OGT, SLC9A8, LOC100272217, CHAF1B, CS,
IGFLR1, KIZ, MIR29B2, ITPRID2, CD320, SGO1, FAM43A, CDCA8, KLHL22, HLF, PPAT, PODXL2, RNF6, PLGRKT, RNF32-DT, SGCE, EIF3F, ATP6AP2, GPATCH8, SIPA1L3, ALDH3A1, GOSR2, SAMD15, CAB39L, POC1B-GALNT4,
RAP2A, NUDT16, RTEL1-TNFRSF6B, PRDM10-DT, PLXNB1, PIGB, CATSPERG, SEC61A2, SAAL1, PAF1, ARHGEF39, CALHM6, SNORA16A, SLC37A2, PEX13, KCNA3, PHYH, MIR185, ASB3, HGSNAT, COX6C, SCARNA2, BLOC1S1-RDH5, CAMK2G, OST4,
SERPINH1, C14orf93, MARF1, TLN1, TCTA, ATP6V0E1, SLC9D1, ANKRD13A, POC1B, SLC20A2, NOM1, PEX16, CDIP1, SPOUT1, PLEKHN1, RCCD1, FAM86EP, BSN-DT, MICU2, DHX38, PPP3CB, SMPD1, MEOX1, H1-0, RFTN1,
SNAR-A6, CEACAM5, SGMS1, CCDC83, GRAMD1C, TMEM52, SLC25A4, PHF5A, DPY19L2P2, HDAC7, TMEM25, CGB7, ARMC10, CDK10, DERL3, SPTLC1, PSORS1C2, TMEM219, SPAG16, STUB1, SCYL1, NLK, IMMP2L, MAP3K6, PGD,
CUL2, SLC39A6, NUDT21, SNORD77, RNFT2, IGF1R, LOC100289495, C1RL, TEAD4, CD300A, B3GALT6, TFAM, PABIR2, SDHAP3, DNAJC30, GGA2, IDS, PFDN2, RP2, LUZP1, MED18, CDK2AP2, NASP, NR1D2, DCBLD1,
NUFIP1, KDM4A, FLJ45079, C22orf46P, FRS3, BRD10, KMT5A, IER5, HERC6, CCT6A2P, P2RX5, PHOSPHO1, NUAK2, DOCK6, CYP4V2, TCEAL1, ATG4D, JPH3, KLF3, ITPKA, ERP29, FAHD2A, TGOLN2, PROSER1, DPH7,
EMC3, KCNN1, FLI1, C6orf62, FOXRED1, DENR, PAFAH2, NEMP2, BMP2, POLI, RAD21-AS1, DNM2, PRR14L, FAM120AOS, FUT7, HSD17B3, HCN2, NPDC1, TBC1D8B, PMVK, RDM1, SSX2IP, RPS9, MAK, ABITRAM,
PGBD2, AKAP17A, OLA1, PAFAH1B2, FBXO27, EXOC1, ALKBH5, RAD51D, FGF14-IT1, PSMD7, PYGB, SNORD105, CLP1, EHBP1L1, ADSS2, RTN4, ATF1, SFT2D1, THEM6, RPL14, ATP13A1, DNM1, KLHDC9, MADD, THAP2,
RRAD, ANKRD31, EPOP, PHF11, LRFN4, CYP2R1, LOC100507634, HOOK3, SLBP, RABGAP1, MYG1, CDC25C, GBA1LP, CA2, DTX2, ABCA7, STEAP1B, ETV6, SUPT7L, MAD1L1, SNAPC1, LINC00200, APOL6, SLC39A11, RAB23,
MCRIP1, LOC155060, CITED2, NDUFB1, SLC25A51, PIAS4, PURA, MIR4784, M6PR, ABI1, PJVK, SNORD83A, HELLS, FBXL20, TMEM115, TSLIG3B, OCSTAMP, FANCL, MTERF1, GAS2L3, KIFC3, ACP2, KIF14, PLD4, MAMSTR,
DAPK2, RNF187, EPRS1, MCM7, DEAF1, KANSL2, NUP35, RFT1, LOC646903, TMEM231, CSRNP2, METAP1D, HARS1, AP4E1, PSMA6, LYSMD2, PTK2B, ECPAS, NCOA6, DGCR6, ATRX, MIR3660, TESK1, KPNA5, LOC729737,
ACCS, ABCC1, TBC1D16, CCL3, KTN1-AS1, SIGMAR1, SLC35E1, SLC9A1, DIS3, CDIPT, RNF138P1, CCDC38, THADA, TMEM38A, SAMD1, ANKLE2, MAFA, MRPS33, LOC100132111, STX8, CEP164, CATSPERE, SPTBN5, PPP2CA, GRAP,
ABHD8, TMEM248, MAPK1, CAP1, CCNE2, PTCD2, C1orf35, MS4A1, NPHP1, COL4A3, SNCB, RPN2, ACAD9, IL4I1, BMP8B, TMEM175, CLASP2, LOC648987, MIR3188, FAM66C, PPIA, MTERF3, LOC645166, CAMK1D, C19orf12,
LOC100506990, SNHG9, MICALL1, KARS1, RAB8A, KIF1B, SEC16A, LONP2, SLC25A11, NSD1, OASL, LMF2, PHF20L1, NADK2, MIR152, MLLT3, STAT1, TLNRD1, TCF25, TIMM8B, DEDD, SNORD50A, PDGFB, SIRAL1, SH3BP2,
NARF, TMC8, MIR4519, GYG1, TBX6, PPP1R7, ETFDH, NPAS3, PIGM, SEC24B, PMPCB, CPNE1, SLC38A10, SYNE3, ELOF1, PDXK, LYRM1, RCBTB1, NECAB2, MTX2, ATG16L2, ADD3, DDAH1, PRP4K, IRAK4,
DDI2, C4orf33, LOC113230, PEAR1, IQCB1, C8orf58, SINHCAF, EPHA6, PSME4, BMP1, BTF3P11, SLC22A5, TIPRL, OVOL1, PHC3, LEMD2, DDX60L, FBXO8, DSTYK, GPS2, DUSP1, HSBP1, LOC100506746, DDRGK1, HAUS7,
FBXO10, FANCE, MMP23B, STRADB, CPPED1, ADCK2, NDUFA10, CRYBG1, CACFD1, SEPTIN2, LSM4, MIR128-1, ABCA11P, BORCS7-ASMT, IFNA13, SNRPD2, MIR3680-1, ANKRD12, RPS6KL1, PLEKHG1, ICAM3, MIR3945, RBFA, GPRC5C, ALG9,
FAM90A25P, SNORA70B, MYO1D, SLC43A2, MON1A, TMX1, IRF2BPL, APPBP2, RFXANK, RMND5A, BATF, SETD9, CDC16, ARID1A, HROB, SLC35E2A, ESYT2, MIR4292, TMEM97, GLTPD2, MED22, ATP7A, RIPOR2, FRMD6-AS1, DNAAF19,
APOBR, CCDC69, CCDC7, MTR, MFHAS1, GGTLC2, RAB3A, NOVA2, SEPTIN7P2, SNORD49B, PCED1B, P4HA2, GPR158, C10orf88, OXSR1, STEEP1, EPC2, SRRM2, MS4A12, RNF215, COQ4, PLTP, NPL, RSRC1, H4C13,
ALX3, FAM219B, FAR1, SEMA6A, ARPP19, MZT1, C1orf122, CACNA1H, CRELD2, RNASEH2C, PXK, EEIG2, PEAK1, SCRN2, ZNG1C, RASSF1, DIAPH1, RPS10, SNORD22, MIR153-1, NUB1, ATP5MC3, GLRX5, PIGL, ACP1,
CNN3, FAIM, CD300LG, EXTL3, STXBP5, MIA-RAB4B, ARHGEF40, PARP10, SPIN2B, TWNK, HEY1, GRHL1, LCORL, CDC42EP2, MRGBP, CCDC127, GORAB, CEACAM6, MIR3178, ORMDL1, DCLRE1B, PMS2P5, INO80D, NCBP3, FAM111B,
AAMDC, PLEKHA2, STAG3L1, MIR4277, LOC286359, PHKA2, SPTLC3, CFAP53, RILP, NBEAL2, HCFC1, B4GALT7, CILK1, ITIH1, SPATA18, FOXH1, RASSF3, PEX11B, OSBPL7, HDAC8, ANP32E, TAOK3, FNIP1, SLC66A1, CHKB-CPT1B,
LOC642846, PPFIA1, CD274, PER1, SMAD5, CKAP5, GALC, FMR1, SNAR-A10, TAF10, FCGR2C, SEC61B, PPP6R2, FER, CARMIL3, NEUROG2, DDX19B, PSMA3, HACD1, AGO2, LCN10, HERC3, ELOVL5, STMP1, H2AC12,
CFAP119, CCR5, CHURC1, CENPP, LOC642852, NEXN, ANKRD52, ABCF3, HERC4, HIP1, BTG3, BTN3A3, ADSL, CT45A3, SERPINB1, MIR4482, SSBP3, TMEM18, IL15RA, RALBP1, CUEDC1, RASD1, FXYD7, RPL37A, GTF2B,
TBC1D3P5, FLJ13224, PRDM4, LMTK2, PDGFRA, B3GNT8, THAP5, ACOXL, DUSP15, CAPN9, PIK3AP1, FBXO28, MSRB1, LITAF, C12orf60, REXO1L1P, NPHP3-AS1, SLC19A2, METTL1, AANAT, GBP4, GNAL, KCTD16, ARV1, BCAT1,
MRPL13, GK, TGDS, MARCHF3, CASP7, CCAR2, SNORA84, NEK3, CAST, CHST2, MAST4, PLPP1, CILP2, RGS14, NR6A1, ARL3, DNMT3B, FES, ALDH18A1, GGCX, SKP2, TK1, LOC645513, INSM2, OSCP1,
MLLT10, HOXC4, NUP160, CFAP77, CTSA, IFIH1, INPPL1, H3C13, SMC3, ADAMTSL5, AMER1, CDK8, NSMCE2, LAMTOR4, HDHD2, GBE1, IMPDH2, DLX2, DYNLRB1, FLOT2, LRR1, LGALSL, SNAR-A11, METAP1, FCN3,
NSDHL, RUBCN, DICER1, TBC1D10C, KANSL1L, HIBCH, CYP46A1, LINC00574, SNAP25, PARP9, FAM3C, ESPNP, RAB2A, CCT8, NFYA, LSM3, NOP2, PARP8, SMCHD1, HIC1, SCN1B, CELSR3, RSL24D1, SHC1, MIR3176,
ENO4, SNX19, NFE2L1, MIR1915, HAT1, PHPT1, SAP130, PLAGL2, EGR4, DTYMK, ENO2, ASCC1, WASHC2A, CCDC63, STRN3, RAD51L3-RFFL, OCIAD1, MIR3193, IFNA4, RCOR3, FCHO2, HSPA14, KMT5B, SNRNP200, APOL1,
SLC39A10, LTB4R2, GNRHR2, SLC35F6, ALDH1B1, SUPT16H, MYB, POM121C, MCOLN1, RHBDD1, SUPT3H, POM121L9P, ABCD2, AGTPBP1, EIF2AK2, NAA16, PIGU, GOLGA8G, FANCB, FBXO38, LRRC56, DMAP1, SRSF10, INPP4A, CCDC15,
DIAPH3, DHRS4-AS1, IP6K2, CD83, CNP, GKAP1, CCNT2, SOX15, ENHO, ATP6AP1, RNF168, KIAA0825, LOC100130451, SNORA17A, PIGF, ELP5, TMEM150A, FBXL12, LOC285626, SLC2A5, ATG9A, FGR, ERRFI1, RNF8, CISD3,
LRRC10B, CCDC13, MIR4281, NXPH4, RNF139, TLE3, MTHFR, COA8, ENDOD1, MLX, LIPT1, MBD3L3, STAT5A, FANK1, PCMTD1, AAAS, LINC02908, ALG11, NAPB, SLC1A4, AAK1, SVIP, MXD1, RAMP1, PRICKLE2,
RAB26, THYN1, SIRAL2, CCDC42, KDM6A, RNF181, NFYC, COP1, LINC02210, TMEM259, GJD3, LDLRAD4, KLF1, GLIPR1L1, EXOC3L1, PAPSS1, MIR26A1, EXOC3, MFAP3, ABCC10, SLC52A2, PPP4R3A, MAGEB10, MIR574, MAP4,
RAD52, TMEM161A, TESPA1, SELENOT, GNL2, SAA1, OR4F29, MAN2B1, SYNGR2, FYTTD1, ATM, EEF1A1, KHDRBS3, NMT1, RAB5IF, PCF11, AASDHPPT, PWP2, SLC46A1, ALG12, INO80E, SNAR-A14, MCIDAS, FOXJ2, PLK3,
APEX2, RANBP1, REST, SERTAD2, POP7, LOC100132741, SLC4A4, MIR4700, DCUN1D4, OPN3, CREBBP, DNAAF9, ESCO2, CCDC136, SUGT1, EEF1D, FAM138D, TET2, ASB2, PTER, NOL7, PM20D2, MIR155HG, DNAJC15, HSPB7,
PEDS1, PLCD3, ODR4, CZIB, ATP6V0D1, KRTCAP2, TMEM92, TMEM191B, APLP2, CCNDBP1, MIR2861, GIT1, PDE1B, LOC400958, PDS5B, KIF24, AZIN1, HAMP, DIRC3, CARD8, NBPF9, E4F1, CEP68, BAX, ITM2C,
HOMEZ, NELFCD, SUDS3, SAMHD1, CYB561D1, SLC35B3, HAUS6, CDK12, APEH, SLC20A1, RAB40B, APRT, CLDND1, LARS1, PRXL2A, NFKBIB, NPC2, CD37, ETFA, PIGC, HMOX2, MSRA, TMEM161B, CHCHD4, LENG9,
KDM1A, NBAS, APIP, POLR2J4, TMEM128, NDUFC1, TMEM266, NUDT19, RPL3, DENND11, PANK4, PYCARD, PKIG, CCL22, TMEM41B, RPL35, RPRM, SNAPC3, FUT2BP, TMEM169, GTF2H3, PTDSS1, MYCBP, TFRC, NAGLU,
FKBP4, GPR160, AMACR, RNF146, GSDMB, AIMP2, PLIN5, SPRR1B, OSGIN1, PSMA8, CYP39A1, RPL26L1, ID4, LYRM2, INTS15, P2RY1, SRP14, STIL, C1orf115, PCDH1, SMYD5, CABP1, SORT1, COG2, HRAS
